Organism: Danio rerio
Source: Gene Ontology annotations
Aspect: cellular component
Evidence codes: ISS sequence or structural similarity

Genes annotated directly (1):
- cfap206 (cilia and flagella associated protein 206): colocalizes with, ISS

GO term: A axonemal microtubule
A complete microtubule with 13 protofilaments that fuses with an incomplete microtubule called B tubule (containing 10 protofilaments only) to form an axonemal outer doublet. Inner and outer dynein arms, as well as the radial spoke, are attached to the A tubule.
Identifier: GO:0097649
Parent terms: is a axonemal microtubule; part of axonemal doublet microtubule
